Organism: Homo sapiens
Source: Blood transcription modules (Li and others, 2014)

Genes (16):
- CETN3 (centrin 3)
- TMPO (thymopoietin)
- ORC4 (origin recognition complex subunit 4)
- PMS1 (PMS1 homolog 1, mismatch repair system component)
- ORC3 (origin recognition complex subunit 3)
- UPF3B (UPF3B regulator of nonsense mediated mRNA decay)
- NUP37 (nucleoporin 37)
- SMC1A (structural maintenance of chromosomes 1A)
- PCNA (proliferating cell nuclear antigen)
- ARMC1 (armadillo repeat containing 1)
- NIF3L1 (NGG1 interacting factor 3 like 1)
- CASP8AP2 (caspase 8 associated protein 2)
- ACTR6 (actin related protein 6)
- XPO1 (exportin 1)
- NOC3L (NOC3 like DNA replication regulator)
- ACTL6A (actin like 6A)

Module: mitosis (TF motif CCAATNNSNNNGCG) (M169)
